Organism: Homo sapiens
Source: miEAA, miRPathDB GO Molecular function mature

microRNAs (107):
- hsa-let-7a-5p
- hsa-let-7b-5p
- hsa-let-7c-3p
- hsa-let-7c-5p
- hsa-miR-1-3p
- hsa-miR-100-5p
- hsa-miR-101-3p
- hsa-miR-103a-3p
- hsa-miR-106a-5p
- hsa-miR-107
- hsa-miR-10b-5p
- hsa-miR-1246
- hsa-miR-125a-5p
- hsa-miR-125b-5p
- hsa-miR-126-3p
- hsa-miR-1277-5p
- hsa-miR-128-3p
- hsa-miR-130a-3p
- hsa-miR-133b
- hsa-miR-135a-5p
- hsa-miR-138-5p
- hsa-miR-140-5p
- hsa-miR-141-3p
- hsa-miR-145-5p
- hsa-miR-146a-5p
- hsa-miR-148a-3p
- hsa-miR-152-3p
- hsa-miR-153-3p
- hsa-miR-155-5p
- hsa-miR-15a-5p
- hsa-miR-15b-5p
- hsa-miR-16-5p
- hsa-miR-17-5p
- hsa-miR-181a-5p
- hsa-miR-181b-5p
- hsa-miR-181c-5p
- hsa-miR-182-5p
- hsa-miR-185-5p
- hsa-miR-190a-3p
- hsa-miR-192-5p
- hsa-miR-193b-3p
- hsa-miR-195-5p
- hsa-miR-196b-3p
- hsa-miR-196b-5p
- hsa-miR-198
- hsa-miR-199a-3p
- hsa-miR-199a-5p
- hsa-miR-19a-3p
- hsa-miR-19b-3p
- hsa-miR-200b-3p
- hsa-miR-200c-3p
- hsa-miR-203a-3p
- hsa-miR-205-5p
- hsa-miR-206
- hsa-miR-20a-5p
- hsa-miR-21-5p
- hsa-miR-214-3p
- hsa-miR-215-5p
- hsa-miR-218-5p
- hsa-miR-22-3p
- hsa-miR-221-3p
- hsa-miR-24-3p
- hsa-miR-2467-5p
- hsa-miR-26a-5p
- hsa-miR-26b-5p
- hsa-miR-27a-3p
- hsa-miR-27b-3p
- hsa-miR-29a-3p
- hsa-miR-29b-3p
- hsa-miR-3191-5p
- hsa-miR-33a-5p
- hsa-miR-33b-5p
- hsa-miR-34a-5p
- hsa-miR-376c-3p
- hsa-miR-378a-3p
- hsa-miR-410-3p
- hsa-miR-424-5p
- hsa-miR-429
- hsa-miR-4519
- hsa-miR-451a
- hsa-miR-4524a-5p
- hsa-miR-4524b-5p
- hsa-miR-4525
- hsa-miR-490-5p
- hsa-miR-494-3p
- hsa-miR-497-5p
- hsa-miR-5010-5p
- hsa-miR-503-5p
- hsa-miR-515-3p
- hsa-miR-518c-3p
- hsa-miR-519a-3p
- hsa-miR-519b-3p
- hsa-miR-519c-3p
- hsa-miR-519e-3p
- hsa-miR-548m
- hsa-miR-5696
- hsa-miR-582-5p
- hsa-miR-625-5p
- hsa-miR-6765-5p
- hsa-miR-6838-5p
- hsa-miR-744-5p
- hsa-miR-892b
- hsa-miR-9-5p
- hsa-miR-93-3p
- hsa-miR-93-5p
- hsa-miR-96-5p
- hsa-miR-99a-5p

microRNA set: protein serine/threonine kinase activity
